APOBEC1 (Homo sapiens): relations recorded in curated interaction databases

APOBEC1 interacts with A1CF (BioGRID/HPRD) [PMID 10669759, 11134005]; APOBEC2 (BioGRID/HPRD) [PMID 11698249]; BAG4 (BioGRID/HPRD) [PMID 14559896]; CDK6 (IntAct/BioGRID) [PMID 32296183]; CELF2 (HPRD) [PMID 11577082]; DNAJB11 (BioGRID/HPRD) [PMID 11584023]; DND1 (BioGRID) [PMID 18509452]; HNRNPF (IntAct/BioGRID) [PMID 32296183]; HNRNPK (IntAct/BioGRID) [PMID 32296183]; KPNA2 (BioGRID/HPRD) [PMID 12881431]; KRTAP19-5 (IntAct/BioGRID) [PMID 32296183]; KRTAP6-1 (IntAct/BioGRID) [PMID 32296183]; KRTAP6-2 (IntAct/BioGRID) [PMID 32296183]; NOTO (IntAct/BioGRID) [PMID 32296183]; SYNCRIP (BioGRID) [PMID 11352648]; UFSP2 (IntAct/BioGRID) [PMID 32296183].
APOBEC1 is affected by zinc(2+) (IntAct) [PMID 8999813, 11134005, 11352648, 11727199, 12881431, 14681455 and 1 more].
APOBEC1 is in a complex with A1CF (IntAct) [PMID 8999813, 11134005, 11352648, 11727199, 12881431, 14681455 and 1 more]; HNRNPAB (IntAct) [PMID 8999813, 11134005, 11352648, 11727199, 12881431, 14681455 and 1 more]; SYNCRIP (IntAct) [PMID 8999813, 11134005, 11352648, 11727199, 12881431, 14681455 and 1 more].